# maintenance of mitotic sister chromatid cohesion

Organism: Candida albicans SC5314
Source: Gene Ontology annotations
Aspect: biological process
Evidence codes: IBA biological aspect of ancestor

The process in which the association between sister chromatids of a replicated chromosome is maintained as chromosomes condense, attach to the spindle in a bipolar orientation, and congress to the metaphase plate during a mitotic cell cycle.

Genes annotated directly (1):
- DCC1 (Dcc1p): involved in, IBA

Identifier: GO:0034088
Parent terms: is a maintenance of sister chromatid cohesion; part of mitotic sister chromatid cohesion
